Organism: Homo sapiens
Source: Harmonizome dataset GeneRIF Biological Term Annotations
Set type: biological term
Association: gene-biological term associations from literature-supported statements describing functions of genes
Measurement: association by literature curation

Genes (10):
- EGFR (epidermal growth factor receptor)
- CXCL14 (C-X-C motif chemokine ligand 14)
- FOS (Fos proto-oncogene, AP-1 transcription factor subunit)
- STAT3 (signal transducer and activator of transcription 3)
- MAPK1 (mitogen-activated protein kinase 1)
- CLDN2 (claudin 2)
- ADAM17 (ADAM metallopeptidase domain 17)
- MMP9 (matrix metallopeptidase 9)
- MMP2 (matrix metallopeptidase 2)
- MAP2K1 (mitogen-activated protein kinase kinase 1)

Set: egfrmekerk
